Phenotype: dorsal fin fold
Species: Danio rerio
Database: ZFIN single-gene phenotypes, by affected structure or process
Description: Region of the median fin fold that develops into the dorsal fin.
Identifier: ZFA:0000102
Parent terms: is a multi-tissue structure; part of median fin fold
Aspect: zebrafish anatomy

Genes whose perturbation gives this phenotype (4):
- cdh2 (cadherin 2, type 1, N-cadherin (neuronal)): (posterior side decreased size) cdh2<fr7/fr7> ZDB-PUB-020716-24; (posterior side split medially) cdh2<fr7/fr7> ZDB-PUB-020716-24
- clint1a (clathrin interactor 1a): (neutrophil mislocalised) clint1a<hi1520Tg/hi1520Tg> (AB) ZDB-PUB-090706-18
- fndc3a (fibronectin type III domain containing 3A): (decreased width) fndc3a<wue1/wue1> ZDB-PUB-190919-7
- myo5b (myosin VB): (embryonic dorsal fin morphogenesis decreased process quality) myo5b<uq23ks/uq23ks> ZDB-PUB-190227-6; (epithelial cell protruding) myo5b<uq23ks/uq23ks> ZDB-PUB-190227-6; (malformed) myo5b<uq23ks/uq23ks> ZDB-PUB-190227-6
